Organism: Homo sapiens
Source: miEAA, NPInter mature

microRNAs (185):
hsa-miR-3157-5p, hsa-miR-34b-3p, hsa-miR-148b-3p, hsa-miR-1323, hsa-miR-3161, hsa-miR-4297, hsa-miR-3148, hsa-miR-598-3p, hsa-miR-4307, hsa-miR-889-3p, hsa-miR-627-5p, hsa-miR-532-3p, hsa-miR-4329, hsa-miR-4264, hsa-miR-215-5p, hsa-miR-3119, hsa-miR-26a-1-3p, hsa-miR-421, hsa-miR-595, hsa-miR-141-3p, hsa-miR-641, hsa-miR-106a-3p, hsa-miR-3156-5p, hsa-miR-106b-3p, hsa-miR-2052,
hsa-miR-205-3p, hsa-miR-33a-3p, hsa-miR-20a-3p, hsa-miR-23b-3p, hsa-miR-3133, hsa-miR-519d-3p, hsa-miR-103a-2-5p, hsa-miR-1260b, hsa-miR-577, hsa-miR-320c, hsa-miR-4280, hsa-miR-17-3p, hsa-miR-526b-3p, hsa-miR-1275, hsa-miR-30a-3p, hsa-miR-505-3p, hsa-miR-579-3p, hsa-miR-548f-3p, hsa-miR-19b-2-5p, hsa-miR-1910-5p, hsa-miR-656-3p, hsa-miR-129-2-3p, hsa-miR-2114-3p, hsa-miR-3190-5p, hsa-miR-2355-5p,
hsa-miR-1246, hsa-miR-590-3p, hsa-miR-767-3p, hsa-miR-875-3p, hsa-miR-4311, hsa-miR-4262, hsa-miR-1915-3p, hsa-miR-3065-3p, hsa-miR-515-3p, hsa-miR-181d-5p, hsa-miR-548a-3p, hsa-miR-1260a, hsa-miR-630, hsa-miR-181a-3p, hsa-miR-142-3p, hsa-miR-524-3p, hsa-miR-224-3p, hsa-miR-548g-3p, hsa-miR-3128, hsa-miR-200a-3p, hsa-miR-192-3p, hsa-miR-190b-5p, hsa-miR-429, hsa-miR-491-3p, hsa-miR-605-5p,
hsa-miR-29a-3p, hsa-miR-593-3p, hsa-miR-519e-3p, hsa-miR-30e-3p, hsa-miR-573, hsa-miR-1283, hsa-miR-1292-5p, hsa-miR-1253, hsa-miR-616-3p, hsa-miR-802, hsa-miR-4318, hsa-miR-3140-3p, hsa-miR-369-3p, hsa-miR-548o-3p, hsa-miR-338-3p, hsa-miR-153-3p, hsa-miR-1271-5p, hsa-miR-3163, hsa-miR-548l, hsa-miR-29c-3p, hsa-miR-410-3p, hsa-miR-892a, hsa-miR-181b-5p, hsa-miR-335-3p, hsa-miR-20b-3p,
hsa-miR-21-3p, hsa-miR-23a-3p, hsa-miR-425-3p, hsa-miR-561-3p, hsa-miR-569, hsa-miR-379-3p, hsa-miR-548e-3p, hsa-miR-146a-3p, hsa-miR-3134, hsa-miR-876-3p, hsa-miR-504-5p, hsa-miR-136-3p, hsa-miR-143-3p, hsa-miR-3185, hsa-miR-330-3p, hsa-miR-183-3p, hsa-miR-4263, hsa-miR-7-1-3p, hsa-miR-1290, hsa-miR-302c-3p, hsa-miR-548x-3p, hsa-miR-1252-5p, hsa-miR-520h, hsa-miR-548c-3p, hsa-miR-186-3p,
hsa-miR-509-3-5p, hsa-miR-499a-3p, hsa-miR-490-3p, hsa-miR-597-5p, hsa-miR-4271, hsa-miR-4286, hsa-miR-548t-5p, hsa-miR-320d, hsa-miR-30d-3p, hsa-miR-3167, hsa-miR-152-3p, hsa-miR-509-3p, hsa-miR-554, hsa-miR-520g-3p, hsa-miR-181c-3p, hsa-miR-188-3p, hsa-miR-653-5p, hsa-miR-576-3p, hsa-miR-31-3p, hsa-miR-520d-3p, hsa-miR-548p, hsa-miR-551b-3p, hsa-miR-19b-1-5p, hsa-miR-4324, hsa-miR-29b-2-5p,
hsa-miR-19a-3p, hsa-miR-100-3p, hsa-miR-548n, hsa-miR-3159, hsa-miR-651-5p, hsa-miR-26a-2-3p, hsa-miR-9-3p, hsa-miR-320a-3p, hsa-miR-130a-3p, hsa-miR-1183, hsa-miR-493-3p, hsa-miR-320b, hsa-miR-2110, hsa-miR-182-3p, hsa-miR-148a-3p, hsa-miR-488-3p, hsa-miR-3150a-3p, hsa-miR-4301, hsa-miR-4282, hsa-miR-582-3p, hsa-miR-204-5p, hsa-miR-935, hsa-miR-211-5p, hsa-miR-7-2-3p, hsa-miR-18b-3p,
hsa-miR-513b-5p, hsa-miR-455-3p, hsa-miR-96-3p, hsa-miR-495-3p, hsa-miR-637, hsa-miR-324-3p, hsa-miR-18a-3p, hsa-miR-483-3p, hsa-miR-93-3p, hsa-miR-625-3p

microRNA set: ZFP36L1
